Factor: ASH1L (ASH1 like histone lysine methyltransferase)
Species: Homo sapiens
Database: ChIP-Atlas target genes
Method: ChIP-seq peaks within 1 kb of the transcription start site, averaged over public experiments; at most 1,000 genes are listed

Genes ranked by mean peak score (1000):
SPATC1L, TEPSIN, NDUFAF8, SP2, DNM2, ALKBH7, PROSER3, HSPB6, RAB5B, MPND, ATP5F1B, P4HB, KATNB1, NLK, TOP2A, LRCH4, FBXO24, DOLPP1, OSBP, ARRDC4, HNRNPC, EIF2AK3, SP1, RFX1, ZNF687,
ARID4A, STIP1, EVI5L, MAF1, TUBB4B, CIC, SLC25A25, NAIF1, ZNF77, CNOT3, TDRKH, NCDN, KIAA0319L, SPAG7, CNOT1, TMEM160, ILF3, PXMP4, PHPT1, GPR108, BABAM1, HBP1, CENPA, PRR14, FLAD1,
MTMR12, KHSRP, YJU2, KAT7, MPV17L2, KAT6B, TMEM94, CAMTA1, ANKHD1-EIF4EBP3, ANKHD1, PRKACA, TRAF2, TBC1D10B, MYL11, H4C3, ABHD2, TCERG1, RFWD3, TYK2, TOM1L2, DRC3, SKA2, PRR11, HNRNPUL1, DDA1,
KDM4B, SARNP, ORMDL2, ZSWIM4, MTFR2, ACTL6A, ZNF574, ZNF555, HDGFL2, ZSWIM3, ACOT8, FAAP24, CEP89, DCAF7, CNPY3, G3BP1, H2AZ2, KCNAB2, PGP, DDX49, COPE, JUP, ZBTB3, H2BC4, H2AC6,
TANGO2, ARVCF, CHCHD6, ZFYVE21, XRCC3, AK2, TICRR, ZNF691, PWWP2A, GLRX5, SPSB3, RBM27, RAB3A, SLX1B, SLX1A, BOLA2B, BOLA2, PRRC2B, PRADC1, CCT7, BOLA2-SMG1P6, MTMR4, CCDC61, ABCB8, LENG1,
TMEM60, PHTF2, TCF19, CCHCR1, HSPA5, HMGCS1, SRGAP2, RUMY1, SLC25A42, HNRNPL, ANP32E, YBX1, STK40, SLC35E2A, XAB2, FRYL, DDX39A, SDF2L1, ATP5MC1, SHKBP1, RAB11B, H2BC12, H2AC12, MED24, ZNF143,
RNF5, AGPAT1, HGS, ARL16, MTOR, MACO1, SIN3A, KIF1B, TNRC6B, NRL, DCAF11, PODNL1, DCAF15, SHC1, CKS1B, COPZ1, SPRYD3, BCAS3, UFD1, CDC45, KMT5C, UBE2Q1, CXXC1, ZSWIM1, HSP90B1,
TMEM53, ARMH1, HYCC1, DCUN1D4, NUMB, TOM1, RAB4B, MTRNR2L2, HNRNPA1, CBX5, CDR2, TOMM40, TTBK2, NFATC2IP, AP2A1, FBH1, ANKRD16, METTL17, CHD6, PNPO, KLHDC10, PPP1R3F, STT3A, PCLAF, ARL17B,
ARL17A, KPNB1, WHAMM, TMEM217, TBC1D22B, GLCCI1, PABPN1, FDFT1, RRBP1, GATAD2A, UBALD2, ISOC2, PRKCI, COQ8A, ATP5IF1, LAMTOR4, ENSA, TEDC1, ZNF654, CGGBP1, TMEM218, ZNF775, TRAFD1, WDCP, ZNF595,
ZNF8, ILF2, INPP5B, MVD, AP3M2, CALR, NGDN, ANP32A, PPP5D1P, CALM3, EXOC4, DROSHA, C5orf22, ZNF300, DCTN4, CYTH2, CNEP1R1, YIF1A, MTRNR2L8, PGD, WASF2, H2BC11, H2AC11, EIF4A1, GOT1,
TPCN1, DRC10, SOD2, ACAT2, RBM42, PSMD4, INCENP, NFYC, BPGM, GATAD2B, CYLD, ERI3, C22orf39, H4C8, PDXP, GGCT, SLC35E2B, LOC101927572, ALKBH6, OS9, BBX, SPTLC2, PTBP1, LMAN2, RPL18A,
OPA3, CREB3L2, TCP1, MRPL18, UNG, NUCKS1, CDIPT, UGP2, MSMO1, SFXN5, WBP1, RPL32, CEP131, MSANTD4, PAN2, MATCAP1, ZBTB5, USF3, TMEM161A, JPT1, MANF, PRMT1, CENPF, ZDHHC5, PPM1B,
METTL13, UVRAG, SLC39A1, CREB3L4, RECQL, GOLT1B, FAM204A, ANKRD13A, IBTK, ABCA7, FANCF, ZNF564, CCNL2, PSAT1, GBF1, H2BC15, H2AC15, SPC25, FAM117A, LRRC45, CENPX, IMMP1L, ELP4, CENPN, AKR1E2,
LAPTM4A, PPP2R5A, PDE6D, COPS7B, HACL1, BTD, TARDBP, ZNF436, RNF13, ZSCAN20, CHAF1A, POTEE, CDC23, BCL2L1, RBM14-RBM4, RBM14, MORN4, ARMC1, KANSL1, STIL, CDK12, PSMA5, RPL34, PAF1, UBE2I,
H4C2, PLPBP, FBXO5, PNKD, AAMP, SCAI, PIK3R3, ERCC2, SRGAP2C, RUMY2, PRPF40A, ARL6IP6, TTF2, PIN1, HOMEZ, ANKRD39, UQCRC2, VCP, DAXX, DNAJB5, GET3, POC5, PANK2, PPP1R13L, POLR1G,
LCA5, ETV5, ZNF785, TMX2, MED19, CDKN3, SIRT2, NFKBIB, FNBP4, DDOST, ZNF526, DEDD2, SEL1L, RAB39A, NEMP1, USP16, SSR3, NCK2, BAZ1B, TPRN, ANAPC5, TMEM45A, TCF3, KCTD9, CDCA2,
STX5, TBCB, POLR2I, RBM15, SYVN1, EED, CREBRF, RPN2, MROH8, FER, XPO1, HLTF, ATF7-NPFF, ATF7, CREB3L3, H4C15, H4C14, HNRNPAB, GTPBP3, SRGAP2B, RUMY4, RUMY3, PMF1-BGLAP, PMF1, PDXDC1,
UQCRH, NFE2L1, LRRC41, NDUFS8, DNAAF3, RNF103-CHMP3, RMND5A, SCYL3, MXD1, ALDH4A1, SFPQ, PCNX3, FEM1A, PAIP2B, CKAP5, TSACC, CCT3, RC3H2, H4C5, TRIM68, SRP9, EIF5, DERL3, TADA3, FYN,
ARPC4-TTLL3, ARPC4, TTC1, SLC25A19, CENPM, JPT2, RNF34, ZMYM2, PNN, DDX19B, AARS1, MYL12A, DENR, STK35, RPLP0, FUS, CEP68, ZBTB20, CUTA, TAF15, BMAL1, STARD3NL, MPZL1, DAZAP2, ROGDI,
RTN4, LRPPRC, MTR, HAGH, FAHD1, GOLPH3L, RNF181, BAGE4, BAGE3, BAGE, CDC25C, ASPM, WDR45, LIN37, DDTL, DDT, ING4, SACK1D, INTS3, TTC16, PTRH1, MVK, ATG101, NARF, H2AC19,
H2AC18, BUB1, RND1, HSCB, CHEK2, LINC02210-CRHR1, ZMYM5, H4C4, ARAF, HINT2, TPD52L2, SLC26A2, TULP3, IARS1, MYH10, ASF1B, KNSTRN, RPS6KA5, DGLUCY, TPX2, DAPK3, TMEM38A, SMIM7, GIPC1, SSX1,
TRAPPC6A, BLOC1S3, RBM4, PPP2R5E, UTP18, MBTD1, LCMT1, DOHH, ZNF688, OGFOD1, NUDT21, DPH2, RUVBL1, GNB2, CEP41, MMACHC, CCDC163, FICD, KCTD2, ATP5PD, UROS, KANSL2, BCCIP, TOMM40L, DDX50,
ZNF138, TTLL5, NMT1, ERG28, DCAKD, CANX, H4C11, INTS4, VBP1, ZNF484, ZNF430, SNRPA, ACTMAP, C10orf143, H4C12, GGPS1, ARID4B, BCL6, AIRIM, VCPIP1, C8orf44-SGK3, ZNF92, RGPD2, RGPD1, ELOC,
NSDHL, MON1B, CETN2, TXNL4B, DHX38, ZNF585A, NR6A1, BZW2, ANKMY2, ACTN1, EIF3B, THAP9, SEC31A, UBE2T, BRIP1, ACBD4, SAP30L, ZNF774, ATG9A, ANKZF1, HYAL2, DCAF4, USP1, ZNF626, LTN1,
ABL1, IFT27, PHF12, SS18, PMVK, FAM53C, ANAPC15, RAP2B, PHRF1, CYB5B, RTN4IP1, QRSL1, SF3B5, ZBTB9, PRDM7, ECT2, KLF6, CDON, SP3, MRPS30, RNF187, YWHAQ, RBX1, WBP1L, GTF3C5,
NUDT2, KMT5A, KIF24, TOP2B, RBM48, PEX1, KDM4A, STPG1, NIPAL3, CCDC77, WRAP53, TP53, POGLUT2, BIVM, MAP3K3, H3-3B, NCOA2, PGAP2, RRP9, PARP3, PDIA4, SKIC2, PHB1, NELFE, FAM222B,
SCNM1, LYSMD1, VPS26B, NCAPD3, TMEM205, CRTC2, CCDC159, ZMYND8, HMGCR, SARS2, MRPS12, PDP2, GTPBP1, SNRPF, SELENOW, HMGB2, ERV3-1-ZNF117, ERV3-1, HNRNPR, CDK16, CHLSN, MRPS18B, WDR83OS, WDR83, RPL19,
RAD51B, HNRNPA2B1, CBX3, MED15, ULK4, NOL6, ATP8A1, RNF26, TMPO, CD164, PIP4P1, UFSP2, CCNB1, NUDT16, ZFAND3, TXNIP, H2AX, GSK3B, RERE, ATP6AP1, ZNF493, MRPS11, MRPL46, SH3BP5L, SIRT4,
ZNF107, PPP1R11, PTCD3, POLR1A, ZNF726, LMBR1L, TP53BP1, H2BC26, H2AC25, UBE2B, CDKL3, WDR62, THAP8, CEP164, BBS12, TCTN3, POLG, ZNF649, TCP11L2, RHPN1, CCT5, ATPSCKMT, CEP192, FAR1, ARHGAP19,
ERCC6L2, GID4, ATPAF2, HDAC2, UBP1, RSBN1L, PAFAH2, MAGI3, DGAT2, MOSPD3, ACAP2, AEN, ING1, CDCA7, H2BC8, H2AC8, FLCN, OSBPL9, RNF6, PC, GLO1, CDK1, OXR1, C2orf42, SUCO,
MRPL24, MTRNR2L10, TMEM18, STK11, C21orf91, ZDHHC16, FDPS, EXOSC1, MGRN1, SAMTOR, PFDN4, CAT, ZNF273, FDXR, YJU2B, MSH5, CFAP43, TBCCD1, RGS9BP, NOL8, DNAJB11, CENPP, ANKRD27, HERC3, HINFP,
COMMD6, RHBDD3, EWSR1, PCNT, C21orf58, HMGB1, NDUFB1, CPSF2, TTC9C, IFT52, HNRNPUL2, CYP2R1, MORF4L2, MAP3K11, GRK6, BZW1, RAB40B, NR2C2, CABIN1, MCM5, DYNLL1, NBR1, TXNDC16, GPR137C, ZNF219,
WDR46, PFDN6, CCDC174, SPNS1, OXSR1, RAB7A, PSIP1, NUP214, SPC24, PPIP5K1, AP2S1, ZRANB3, R3HDM1, MSTO1, FBXO8, CEP44, CCNB2, C9orf85, ABHD17B, KANK3, CCDC66, KPNA2, NUDT13, DDX23, AGFG2,
CCDC146, CEP295, SNRNP25, POLR3K, ASH1L, TMBIM6, SETD5, MOCS3, DPM1, MIIP, KRABD5, WDR74, ZNF718, FBXO33, TM9SF4, PPIL2, TIGD5, EEF1D, TDP1, EFCAB11, ATG4C, CAND1, NOCT, SLC2A8, LAS1L,
ZNF253, MCM3, WDR89, NRDC, EHBP1, VPS35, AGPAT5, ZCCHC17, SNRNP40, LSR, ZNF473, VRK3, PPIA, GRIPAP1, GOLGB1, RMI1, HNRNPK, CKAP2L, CHCHD2, CHMP4B, PPWD1, CENPK, CSTF1, AURKA, PARK7,
EML2, LSM4, STAT3, STARD7, WDTC1, RPS11, BUB3, SMC3, COPS5, NUCB2, CENPE, RPS19, COQ7, PPP6R3, ATP13A1, ZNF714, FHIT, RNF121, LOC100133315, ANKRD54, MPP2, FAM32A, ERAL1, DNAJC28, METTL23,
JMJD6, AKAP8, TK1, FAM185A, SORT1, UMAD1, TMEM260, SNX32, MADD, SERTAD1, LIN52, DBP, ALDH6A1, SAXO6, ZFP37, NDUFA2, IK, HNRNPH2, TSPAN31, OARD1, NFYA, ETF1, ATP6AP2, MRPL37, CYB5R5,
PAK4, EMC9, ZKSCAN5, LARS1, TSLIG1, TUBGCP5, RBBP4, HEXIM1, ADD1, TMEM45B, CDC25A, RUVBL2, GYS1, MYL12B, RMI2, GTF2H4, CLPB, RPS14, TROAP, DYNC1I2, PHF5A, ACO2, STX4, SRI, TIMM17B,
PQBP1, ZNF384, F11R, PYCR2, DNAJC14, TRIM45, CALCOCO1, MTRNR2L9, C19orf53, RIMOC1, HAPSTR1, CFAP221, FBXL19, FOS, AHCYL2, IP6K1, GNA12, ZNF444, ARL4A, RAB40C, H2BC13, H2AC13, HIKESHI, H2AC4, FBXW11,
VEZT, FGD6, ZNF100, OGA, ID2, GTPBP6, MRPL4, H3C4, H2BC7, H2AC7, YY1AP1, SLC25A11, RNF167, ELMO2, DAP3, IFRD2, ZNF614, PSMD5, OTUB2, DMXL1, PSMC5, FTSJ3, ORC2, C16orf95, ZNF335
